Organism: Mus musculus
Source: Alliance of Genome Resources disease annotations
Evidence codes: IEA electronic annotation

Associated genes (1):
- Rgr (retinal G protein coupled receptor): implicated via orthology, IEA based on RGR (Hsa)

Disease: retinitis pigmentosa 44
A retinitis pigmentosa that has material basis in mutation in the RGR gene on chromosome 10q23.
Identifier: DOID:0110394
Synonyms: RP44
Parent terms: is a retinitis pigmentosa
